Organism: Mus musculus (genes given as human orthologs)
Source: Harmonizome dataset MPO Gene-Phenotype Associations
Set type: phenotype
Association: gene-phenotype associations from phenotyping studies of knockout mice
Measurement: association by various assays depending on phenotype

Genes (41):
- ACTC1 (actin alpha cardiac muscle 1)
- ACVR1 (activin A receptor type 1)
- APP (amyloid beta precursor protein)
- ARSB (arylsulfatase B)
- ATXN1 (ataxin 1)
- BAG3 (BAG cochaperone 3)
- CACNA1S (calcium voltage-gated channel subunit alpha1 S)
- CAPN3 (calpain 3)
- CAV3 (caveolin 3)
- CFL2 (cofilin 2)
- CHKB (choline kinase beta)
- CISD2 (CDGSH iron sulfur domain 2)
- COL13A1 (collagen type XIII alpha 1 chain)
- CTNS (cystinosin, lysosomal cystine transporter)
- DES (desmin)
- DHRS7B (dehydrogenase/reductase 7B)
- DMD (dystrophin)
- DYSF (dysferlin)
- EPG5 (ectopic P-granules 5 autophagy tethering factor)
- FKRP (fukutin related protein)
- HMBS (hydroxymethylbilane synthase)
- HOXB1 (homeobox B1)
- IGHMBP2 (immunoglobulin mu DNA binding protein 2)
- ITGA7 (integrin subunit alpha 7)
- KY (kyphoscoliosis peptidase)
- LAMA2 (laminin subunit alpha 2)
- LARGE1 (LARGE xylosyl- and glucuronyltransferase 1)
- LMNA (lamin A/C)
- MYH4 (myosin heavy chain 4)
- MYOF (myoferlin)
- MYOZ1 (myozenin 1)
- PFKM (phosphofructokinase, muscle)
- PLEC (plectin)
- PMP22 (peripheral myelin protein 22)
- RYR1 (ryanodine receptor 1)
- SCN8A (sodium voltage-gated channel alpha subunit 8)
- SGCB (sarcoglycan beta)
- SGCD (sarcoglycan delta)
- SGCG (sarcoglycan gamma)
- TTN (titin)
- USP14 (ubiquitin specific peptidase 14)

Gene list: muscle degeneration
pathological deterioration of muscle tissue, often accompanied by loss of function (Mammalian Phenotype Ontology, MP_0000749)
Link: http://www.informatics.jax.org/searches/Phat.cgi?id=MP:0000749
